positive regulation of mononuclear cell proliferation
Canis lupus familiaris, Gene Ontology annotations

Any process that activates or increases the frequency, rate or extent of mononuclear cell proliferation.

Identifier: GO:0032946
Synonyms: up regulation of mononuclear cell proliferation; up-regulation of mononuclear cell proliferation; upregulation of mononuclear cell proliferation
Parent terms: is a regulation of mononuclear cell proliferation; is a positive regulation of leukocyte proliferation
Regulates: positively regulates mononuclear cell proliferation
Child terms with annotated genes: positive regulation of lymphocyte proliferation (62)
Aspect: biological process
Evidence codes: IEA electronic annotation

Genes annotated directly (3):
- CSF1 (colony stimulating factor 1): involved in, IEA
- IL12A (interleukin 12A): involved in, IEA
- IL12B (interleukin 12B): involved in, IEA

Further genes annotated to more specific terms (60):
A0A8I3NB07 A0A8I3PIW2 AIF1 ANXA1 BCL2 BMI1 BST1 CCR2 CD274 CD276 CD28 CD38 CD40LG CD6 CD80 CD86 CLCF1 EPHB2 FADD FGF10 GPR183 HAVCR2 HLA-DMB HMGB1 ICOSLG
IGF2 IGFBP2 IL12RB1 IL15 IL18 IL1A IL1B IL21 IL23A IL2RA IL4 IL6 IRS2 JAK2 LEP MIF NCK1 NCK2 NFATC2 PDCD1LG2 PTPN22 PTPRC PYCARD RASAL3 SASH3
SLAMF1 TFRC TGFBR2 TLR9 TNFRSF13C TNFSF13 TNFSF13B TNFSF4 ZP3 ZP4
